microRNA set: INO80B
Species: Homo sapiens
Database: miEAA, NPInter mature

microRNAs (11):
hsa-miR-27b-3p, hsa-miR-3681-3p, hsa-miR-216a-3p, hsa-miR-330-3p, hsa-miR-141-3p, hsa-miR-200a-5p, hsa-miR-181b-3p, hsa-miR-493-5p, hsa-miR-196b-3p, hsa-miR-326, hsa-miR-219a-5p
